intermediate-density lipoprotein particle (GO:0034363)
Homo sapiens, miEAA, GO Annotations indirect mature

microRNAs (53):
- hsa-miR-661
- hsa-miR-939-3p
- hsa-miR-10b-5p
- hsa-miR-7703
- hsa-miR-4252
- hsa-miR-3926
- hsa-miR-6720-5p
- hsa-miR-10a-5p
- hsa-miR-624-5p
- hsa-miR-6729-5p
- hsa-miR-4649-5p
- hsa-miR-548s
- hsa-miR-4684-5p
- hsa-miR-4267
- hsa-miR-4696
- hsa-miR-6732-3p
- hsa-miR-339-5p
- hsa-miR-199a-3p
- hsa-miR-3190-5p
- hsa-miR-34a-3p
- hsa-miR-548p
- hsa-miR-7151-5p
- hsa-miR-4486
- hsa-miR-6862-3p
- hsa-miR-6818-3p
- hsa-miR-548c-3p
- hsa-miR-508-5p
- hsa-miR-4432
- hsa-miR-3672
- hsa-miR-885-5p
- hsa-miR-4421
- hsa-miR-6849-3p
- hsa-miR-1911-5p
- hsa-miR-500b-3p
- hsa-miR-4793-3p
- hsa-miR-1908-5p
- hsa-miR-451b
- hsa-miR-199a-5p
- hsa-miR-499b-5p
- hsa-miR-4271
- hsa-miR-6864-3p
- hsa-miR-769-5p
- hsa-miR-502-5p
- hsa-miR-766-3p
- hsa-miR-5699-3p
- hsa-miR-3613-3p
- hsa-miR-593-3p
- hsa-miR-4786-5p
- hsa-miR-6895-3p
- hsa-miR-6512-3p
- hsa-miR-5583-3p
- hsa-miR-6784-3p
- hsa-miR-6869-5p
